Cebpa (CCAAT/enhancer binding protein alpha)
Mus musculus, TransmiR v3, ChIP-seq

Level 1: binding at a predicted promoter (483):
mmu-let-7a-1, mmu-let-7a-2, mmu-let-7d, mmu-let-7f-1, mmu-let-7g, mmu-let-7i, mmu-let-7k, mmu-mir-100, mmu-mir-101a, mmu-mir-101b, mmu-mir-101c, mmu-mir-103-1, mmu-mir-10a, mmu-mir-10b, mmu-mir-1191a, mmu-mir-1191b, mmu-mir-12178, mmu-mir-12180, mmu-mir-12181, mmu-mir-12182, mmu-mir-12183, mmu-mir-12184, mmu-mir-12185, mmu-mir-12188, mmu-mir-12189,
mmu-mir-12191, mmu-mir-12192, mmu-mir-12193, mmu-mir-12195, mmu-mir-12196, mmu-mir-12197, mmu-mir-12198, mmu-mir-122, mmu-mir-12201, mmu-mir-12202, mmu-mir-12203, mmu-mir-12205, mmu-mir-122b, mmu-mir-1231, mmu-mir-1249, mmu-mir-125b-1, mmu-mir-125b-2, mmu-mir-126a, mmu-mir-128-2, mmu-mir-129-1, mmu-mir-129-2, mmu-mir-1291, mmu-mir-130a, mmu-mir-133a-1, mmu-mir-135a-1,
mmu-mir-135b, mmu-mir-137, mmu-mir-138-2, mmu-mir-140, mmu-mir-142b, mmu-mir-146b, mmu-mir-150, mmu-mir-151, mmu-mir-152, mmu-mir-153, mmu-mir-155, mmu-mir-1668, mmu-mir-181a-1, mmu-mir-181b-1, mmu-mir-181c, mmu-mir-181d, mmu-mir-1843a, mmu-mir-1843b, mmu-mir-185, mmu-mir-187, mmu-mir-188, mmu-mir-1893, mmu-mir-1894, mmu-mir-1901, mmu-mir-1902,
mmu-mir-1903, mmu-mir-1906-1, mmu-mir-192, mmu-mir-1927, mmu-mir-1930, mmu-mir-1931, mmu-mir-1932, mmu-mir-1933, mmu-mir-1934, mmu-mir-1936, mmu-mir-193b, mmu-mir-194-1, mmu-mir-194-2, mmu-mir-1941, mmu-mir-1942, mmu-mir-1946a, mmu-mir-1946b, mmu-mir-1948, mmu-mir-1954, mmu-mir-1955, mmu-mir-1958, mmu-mir-195a, mmu-mir-1961, mmu-mir-1968, mmu-mir-196a-1,
mmu-mir-1970b, mmu-mir-1970c, mmu-mir-1a-2, mmu-mir-202, mmu-mir-203, mmu-mir-204, mmu-mir-207, mmu-mir-215, mmu-mir-218-2, mmu-mir-219a-1, mmu-mir-21c, mmu-mir-22, mmu-mir-221, mmu-mir-222, mmu-mir-23a, mmu-mir-23b, mmu-mir-24-1, mmu-mir-24-2, mmu-mir-26a-1, mmu-mir-26a-2, mmu-mir-27a, mmu-mir-27b, mmu-mir-2861, mmu-mir-28a, mmu-mir-290b,
mmu-mir-292b, mmu-mir-297a-2, mmu-mir-297a-3, mmu-mir-297a-4, mmu-mir-297b, mmu-mir-297c, mmu-mir-3060, mmu-mir-3063, mmu-mir-3067, mmu-mir-3069, mmu-mir-3073b, mmu-mir-3074-1, mmu-mir-3074-2, mmu-mir-3076, mmu-mir-3079, mmu-mir-3080, mmu-mir-3082, mmu-mir-3083b, mmu-mir-3084-2, mmu-mir-3086, mmu-mir-3089, mmu-mir-3093, mmu-mir-3098, mmu-mir-3099, mmu-mir-30a,
mmu-mir-30c-1, mmu-mir-30e, mmu-mir-31, mmu-mir-3101, mmu-mir-3103, mmu-mir-3105, mmu-mir-3109, mmu-mir-3110, mmu-mir-326, mmu-mir-331, mmu-mir-339, mmu-mir-342, mmu-mir-344-1, mmu-mir-344b, mmu-mir-344c, mmu-mir-344d-3, mmu-mir-344e, mmu-mir-344h-1, mmu-mir-344h-2, mmu-mir-345, mmu-mir-3471-2, mmu-mir-3472, mmu-mir-3473b, mmu-mir-3473c, mmu-mir-34a,
mmu-mir-350, mmu-mir-3547, mmu-mir-362, mmu-mir-3620, mmu-mir-365-1, mmu-mir-365-2, mmu-mir-374b, mmu-mir-378a, mmu-mir-3960, mmu-mir-3964, mmu-mir-3965, mmu-mir-3966, mmu-mir-3968, mmu-mir-3971, mmu-mir-421, mmu-mir-466a, mmu-mir-466b-1, mmu-mir-466b-2, mmu-mir-466b-3, mmu-mir-466b-4, mmu-mir-466b-5, mmu-mir-466b-6, mmu-mir-466b-7, mmu-mir-466b-8, mmu-mir-466c-1,
mmu-mir-466c-2, mmu-mir-466c-3, mmu-mir-466d, mmu-mir-466e, mmu-mir-466f-1, mmu-mir-466f-2, mmu-mir-466f-3, mmu-mir-466g, mmu-mir-466h, mmu-mir-466i, mmu-mir-466l, mmu-mir-466m, mmu-mir-466n, mmu-mir-466o, mmu-mir-466p, mmu-mir-466q, mmu-mir-467a-1, mmu-mir-467a-10, mmu-mir-467a-2, mmu-mir-467a-3, mmu-mir-467a-4, mmu-mir-467a-5, mmu-mir-467a-6, mmu-mir-467a-7, mmu-mir-467a-8,
mmu-mir-467a-9, mmu-mir-467b, mmu-mir-467c, mmu-mir-467d, mmu-mir-467e, mmu-mir-483, mmu-mir-486a, mmu-mir-486b, mmu-mir-489, mmu-mir-496b, mmu-mir-497a, mmu-mir-497b, mmu-mir-500, mmu-mir-501, mmu-mir-504, mmu-mir-5100, mmu-mir-5101, mmu-mir-5104b, mmu-mir-5106, mmu-mir-5107, mmu-mir-5108, mmu-mir-511, mmu-mir-5112, mmu-mir-5113, mmu-mir-5114,
mmu-mir-5118, mmu-mir-5121, mmu-mir-5129, mmu-mir-5135, mmu-mir-5136, mmu-mir-532, mmu-mir-546, mmu-mir-5620, mmu-mir-5621, mmu-mir-5623, mmu-mir-5627, mmu-mir-568, mmu-mir-5709, mmu-mir-5710, mmu-mir-574, mmu-mir-592, mmu-mir-615, mmu-mir-6236, mmu-mir-6335, mmu-mir-6339, mmu-mir-6344, mmu-mir-6346, mmu-mir-6347, mmu-mir-6348, mmu-mir-6349,
mmu-mir-6354, mmu-mir-6355, mmu-mir-6356, mmu-mir-6361, mmu-mir-6366, mmu-mir-6367, mmu-mir-6372, mmu-mir-6374, mmu-mir-6376, mmu-mir-6383, mmu-mir-6386, mmu-mir-6387, mmu-mir-6390, mmu-mir-6391, mmu-mir-6394, mmu-mir-6397, mmu-mir-6399, mmu-mir-6409, mmu-mir-6412, mmu-mir-6415, mmu-mir-6416, mmu-mir-6417, mmu-mir-6481, mmu-mir-653, mmu-mir-6538,
mmu-mir-6546, mmu-mir-669a-1, mmu-mir-669a-10, mmu-mir-669a-11, mmu-mir-669a-12, mmu-mir-669a-2, mmu-mir-669a-3, mmu-mir-669a-4, mmu-mir-669a-5, mmu-mir-669a-6, mmu-mir-669a-7, mmu-mir-669a-8, mmu-mir-669a-9, mmu-mir-669b, mmu-mir-669c, mmu-mir-669d, mmu-mir-669d-2, mmu-mir-669e, mmu-mir-669f, mmu-mir-669g, mmu-mir-669h, mmu-mir-669i, mmu-mir-669j, mmu-mir-669k, mmu-mir-669l,
mmu-mir-669m-1, mmu-mir-669m-2, mmu-mir-669o, mmu-mir-669p-1, mmu-mir-669p-2, mmu-mir-670, mmu-mir-675, mmu-mir-680-1, mmu-mir-680-3, mmu-mir-681, mmu-mir-683-1, mmu-mir-684-1, mmu-mir-687, mmu-mir-688, mmu-mir-6896, mmu-mir-6898, mmu-mir-6904, mmu-mir-6914, mmu-mir-6915, mmu-mir-692-3, mmu-mir-6923, mmu-mir-6924, mmu-mir-6925, mmu-mir-6926, mmu-mir-6929,
mmu-mir-6931, mmu-mir-6933, mmu-mir-6935, mmu-mir-6936, mmu-mir-6937, mmu-mir-6939, mmu-mir-6944, mmu-mir-6948, mmu-mir-695, mmu-mir-6957, mmu-mir-6969, mmu-mir-697, mmu-mir-6973a, mmu-mir-6973b, mmu-mir-6974, mmu-mir-6977, mmu-mir-6980, mmu-mir-6981, mmu-mir-6982, mmu-mir-6989, mmu-mir-6991, mmu-mir-6993, mmu-mir-6995, mmu-mir-6996, mmu-mir-6999,
mmu-mir-7001, mmu-mir-7004, mmu-mir-7005, mmu-mir-7007, mmu-mir-7008, mmu-mir-7009, mmu-mir-701, mmu-mir-7012, mmu-mir-7015, mmu-mir-7016, mmu-mir-7019, mmu-mir-702, mmu-mir-7021, mmu-mir-7023, mmu-mir-7025, mmu-mir-7027, mmu-mir-7030, mmu-mir-7031, mmu-mir-7033, mmu-mir-7034, mmu-mir-7035, mmu-mir-7038, mmu-mir-7039, mmu-mir-704, mmu-mir-7040,
mmu-mir-7043, mmu-mir-7044, mmu-mir-7045, mmu-mir-7047, mmu-mir-7054, mmu-mir-7057, mmu-mir-7058, mmu-mir-7059, mmu-mir-7065, mmu-mir-7068, mmu-mir-707, mmu-mir-7072, mmu-mir-7074, mmu-mir-7079, mmu-mir-708, mmu-mir-7080, mmu-mir-7083, mmu-mir-7084, mmu-mir-7086, mmu-mir-7093, mmu-mir-7094-2, mmu-mir-710, mmu-mir-7115, mmu-mir-7116, mmu-mir-7117,
mmu-mir-7118, mmu-mir-7119, mmu-mir-721, mmu-mir-7212, mmu-mir-7214, mmu-mir-7216, mmu-mir-7220, mmu-mir-7224, mmu-mir-7226, mmu-mir-7227, mmu-mir-7231, mmu-mir-7233, mmu-mir-7237, mmu-mir-7240, mmu-mir-7578, mmu-mir-760, mmu-mir-7650, mmu-mir-7655, mmu-mir-7657, mmu-mir-7664, mmu-mir-7665, mmu-mir-7666, mmu-mir-7667, mmu-mir-7671, mmu-mir-7673,
mmu-mir-7680, mmu-mir-7681, mmu-mir-7684, mmu-mir-7686, mmu-mir-7687, mmu-mir-7688, mmu-mir-770, mmu-mir-7a-1, mmu-mir-802, mmu-mir-804, mmu-mir-8091, mmu-mir-8092, mmu-mir-8095, mmu-mir-8096, mmu-mir-8097, mmu-mir-8099-1, mmu-mir-8100, mmu-mir-8102, mmu-mir-8105, mmu-mir-8106, mmu-mir-8108, mmu-mir-8109, mmu-mir-8110, mmu-mir-8114, mmu-mir-8115,
mmu-mir-8116, mmu-mir-8120, mmu-mir-873b, mmu-mir-9-1, mmu-mir-9-2, mmu-mir-935, mmu-mir-9718, mmu-mir-9769

Level 2: binding at a promoter supported by high-throughput data (246):
mmu-mir-7656, mmu-mir-26b, mmu-mir-6964, mmu-mir-139, mmu-mir-874, mmu-mir-6966, mmu-mir-1192, mmu-mir-7070, mmu-mir-199a-2, mmu-mir-7063, mmu-mir-6954, mmu-mir-706, mmu-mir-7048, mmu-mir-199b, mmu-mir-20a, mmu-mir-223, mmu-mir-7014, mmu-mir-761, mmu-mir-7676-1, mmu-mir-6963, mmu-mir-7236, mmu-mir-7682, mmu-mir-1981, mmu-mir-3066, mmu-mir-6353,
mmu-mir-7020, mmu-mir-6902, mmu-mir-145a, mmu-mir-5622, mmu-mir-7073, mmu-mir-7672, mmu-mir-7674, mmu-mir-7225, mmu-mir-3057, mmu-mir-3535, mmu-mir-6972, mmu-mir-106b, mmu-mir-19a, mmu-mir-107, mmu-mir-7648, mmu-mir-7085, mmu-mir-1951, mmu-mir-7000, mmu-mir-6903, mmu-mir-1983, mmu-mir-7037, mmu-mir-6943, mmu-mir-17, mmu-mir-7064, mmu-mir-7078,
mmu-mir-6949, mmu-mir-7006, mmu-mir-1963, mmu-mir-29c, mmu-mir-1198, mmu-mir-1929, mmu-mir-6984, mmu-mir-6958, mmu-mir-5123, mmu-mir-7053, mmu-mir-3088, mmu-mir-6965, mmu-mir-301b, mmu-mir-6988, mmu-mir-191, mmu-mir-6402, mmu-mir-872, mmu-mir-5134, mmu-mir-18a, mmu-mir-199a-1, mmu-mir-6990, mmu-mir-181b-2, mmu-mir-6959, mmu-mir-7042, mmu-mir-694,
mmu-mir-1960, mmu-mir-6987, mmu-mir-8090, mmu-mir-7067, mmu-mir-7646, mmu-mir-3084-1, mmu-mir-3091, mmu-mir-7017, mmu-mir-5122, mmu-mir-709, mmu-mir-29b-1, mmu-mir-6938, mmu-mir-5624, mmu-mir-6907, mmu-mir-6946, mmu-mir-219b, mmu-mir-7052, mmu-mir-1190, mmu-mir-7670, mmu-mir-6913, mmu-mir-1892, mmu-mir-181a-2, mmu-mir-7092, mmu-mir-7026, mmu-mir-1950,
mmu-mir-6916, mmu-mir-7669, mmu-mir-1907, mmu-mir-330, mmu-mir-7051, mmu-mir-7002, mmu-mir-8103, mmu-mir-1306, mmu-mir-7046, mmu-mir-6998, mmu-mir-5124a, mmu-mir-6908, mmu-mir-324, mmu-mir-7081, mmu-mir-1967, mmu-mir-7036b, mmu-mir-7069, mmu-mir-7024, mmu-mir-3064, mmu-mir-2139, mmu-mir-5133, mmu-mir-5131, mmu-mir-7676-2, mmu-mir-6976, mmu-mir-30d,
mmu-mir-7028, mmu-mir-6956, mmu-mir-6905, mmu-mir-1956, mmu-mir-1964, mmu-mir-7087, mmu-mir-214, mmu-mir-7661, mmu-mir-6952, mmu-mir-7675, mmu-mir-15a, mmu-mir-28c, mmu-mir-5103, mmu-mir-425, mmu-mir-7077, mmu-mir-6983, mmu-mir-1962, mmu-mir-6900, mmu-mir-6967-1, mmu-mir-686, mmu-mir-93, mmu-mir-3075, mmu-mir-5046, mmu-mir-3154, mmu-mir-5616,
mmu-mir-6371, mmu-mir-16-1, mmu-mir-33, mmu-mir-7082, mmu-mir-6407, mmu-mir-664, mmu-mir-6541, mmu-mir-1982, mmu-mir-7060, mmu-mir-29b-2, mmu-mir-7049, mmu-mir-3062, mmu-mir-6975, mmu-mir-877, mmu-mir-6994, mmu-mir-1b, mmu-mir-5625, mmu-mir-6970, mmu-mir-7235, mmu-mir-1839, mmu-mir-3618, mmu-mir-5128, mmu-mir-21a, mmu-mir-25, mmu-mir-6951,
mmu-mir-692-1, mmu-mir-719, mmu-mir-7677, mmu-mir-8094, mmu-mir-6922, mmu-mir-6921, mmu-mir-7075, mmu-mir-29a, mmu-mir-7652, mmu-mir-7032, mmu-mir-7011, mmu-mir-1938, mmu-mir-1949, mmu-mir-6345, mmu-mir-6947, mmu-mir-8101, mmu-mir-3473d, mmu-mir-7678, mmu-mir-143, mmu-mir-3569, mmu-mir-6942, mmu-mir-6997, mmu-mir-8098, mmu-mir-3077, mmu-mir-7219,
mmu-mir-698, mmu-mir-5130, mmu-mir-128-1, mmu-mir-7061, mmu-mir-7089, mmu-mir-343, mmu-mir-15b, mmu-mir-5619, mmu-mir-130b, mmu-mir-190a, mmu-mir-3473e, mmu-mir-5125, mmu-mir-6238, mmu-mir-6897, mmu-mir-6986, mmu-mir-3473f, mmu-mir-7647, mmu-mir-6930, mmu-mir-16-2, mmu-mir-6418, mmu-mir-19b-1, mmu-mir-6978, mmu-mir-7088, mmu-mir-92a-1, mmu-mir-6899,
mmu-mir-103-2, mmu-mir-5116, mmu-mir-6911, mmu-mir-6971, mmu-mir-491, mmu-mir-7094-1, mmu-mir-3474, mmu-mir-3094, mmu-mir-146a, mmu-mir-6960, mmu-mir-8093, mmu-mir-6967-2, mmu-mir-6398, mmu-mir-6928, mmu-mir-744, mmu-mir-3092, mmu-mir-148a, mmu-mir-6392, mmu-mir-6910, mmu-mir-3473g, mmu-mir-5098
